Organism: Mus musculus
Source: Mouse Genome Informatics, Mammalian Phenotype annotations of single-gene genotypes

Genes whose perturbation gives this phenotype (2):
- Emx2 (empty spiracles homeobox 2): Emx2<Pdo>/Emx2<Pdo> PMID:15044845; Emx2<Pdo>/Emx2<+> PMID:15044845
- Chd7 (chromodomain helicase DNA binding protein 7): Chd7<Ome>/Chd7<+> PMID:22539951

Further genes annotated to more specific terms (1):
Fgfr1

Phenotype: abnormal stapes head morphology
any structural anomaly of the concave portion of the stapes, located on top of the neck, which articulates with the lenticular process of the long limb of the incus through the incudostapedial joint
Identifier: MP:0030402
Synonyms: abnormal caput stapedis morphology; abnormal stapedial head morphology
Parent terms: is a abnormal stapes morphology
Child terms with annotated genes: absent stapes head (1)
